Papilary thyroid carcinoma
Homo sapiens, miEAA, MNDR precursor

microRNAs (416):
hsa-let-7b, hsa-let-7c, hsa-let-7d, hsa-let-7e, hsa-let-7g, hsa-let-7i, hsa-mir-100, hsa-mir-106a, hsa-mir-106b, hsa-mir-107, hsa-mir-10a, hsa-mir-10b, hsa-mir-1179, hsa-mir-1180, hsa-mir-1181, hsa-mir-1183, hsa-mir-1202, hsa-mir-1207, hsa-mir-122, hsa-mir-1224, hsa-mir-1227, hsa-mir-1228, hsa-mir-1229, hsa-mir-1231, hsa-mir-1234,
hsa-mir-1236, hsa-mir-1245a, hsa-mir-1245b, hsa-mir-1246, hsa-mir-1247, hsa-mir-1249, hsa-mir-1256, hsa-mir-1258, hsa-mir-125a, hsa-mir-126, hsa-mir-1260a, hsa-mir-1266, hsa-mir-127, hsa-mir-1271, hsa-mir-1273c, hsa-mir-1275, hsa-mir-1286, hsa-mir-1287, hsa-mir-1290, hsa-mir-1293, hsa-mir-1296, hsa-mir-1297, hsa-mir-1299, hsa-mir-1301, hsa-mir-1303,
hsa-mir-1305, hsa-mir-130a, hsa-mir-130b, hsa-mir-132, hsa-mir-1322, hsa-mir-1323, hsa-mir-133b, hsa-mir-134, hsa-mir-135b, hsa-mir-136, hsa-mir-137, hsa-mir-139, hsa-mir-140, hsa-mir-141, hsa-mir-142, hsa-mir-143, hsa-mir-144, hsa-mir-145, hsa-mir-1469, hsa-mir-146a, hsa-mir-146b, hsa-mir-1471, hsa-mir-147a, hsa-mir-147b, hsa-mir-148a,
hsa-mir-148b, hsa-mir-149, hsa-mir-150, hsa-mir-151a, hsa-mir-151b, hsa-mir-152, hsa-mir-154, hsa-mir-155, hsa-mir-15a, hsa-mir-15b, hsa-mir-17, hsa-mir-181a-2, hsa-mir-181c, hsa-mir-181d, hsa-mir-182, hsa-mir-1827, hsa-mir-183, hsa-mir-184, hsa-mir-185, hsa-mir-186, hsa-mir-187, hsa-mir-188, hsa-mir-18a, hsa-mir-18b, hsa-mir-1909,
hsa-mir-190a, hsa-mir-190b, hsa-mir-191, hsa-mir-1915, hsa-mir-192, hsa-mir-193a, hsa-mir-193b, hsa-mir-195, hsa-mir-196b, hsa-mir-197, hsa-mir-198, hsa-mir-199b, hsa-mir-19a, hsa-mir-200a, hsa-mir-200b, hsa-mir-200c, hsa-mir-202, hsa-mir-204, hsa-mir-205, hsa-mir-206, hsa-mir-208a, hsa-mir-208b, hsa-mir-20a, hsa-mir-20b, hsa-mir-21,
hsa-mir-210, hsa-mir-211, hsa-mir-2110, hsa-mir-212, hsa-mir-214, hsa-mir-215, hsa-mir-216a, hsa-mir-216b, hsa-mir-217, hsa-mir-22, hsa-mir-221, hsa-mir-222, hsa-mir-223, hsa-mir-224, hsa-mir-2355, hsa-mir-23a, hsa-mir-23b, hsa-mir-25, hsa-mir-26b, hsa-mir-27a, hsa-mir-27b, hsa-mir-28, hsa-mir-2861, hsa-mir-296, hsa-mir-297,
hsa-mir-298, hsa-mir-299, hsa-mir-29a, hsa-mir-29c, hsa-mir-300, hsa-mir-301a, hsa-mir-301b, hsa-mir-302a, hsa-mir-302b, hsa-mir-302c, hsa-mir-302d, hsa-mir-302e, hsa-mir-302f, hsa-mir-30a, hsa-mir-30b, hsa-mir-30d, hsa-mir-30e, hsa-mir-31, hsa-mir-3148, hsa-mir-3151, hsa-mir-3163, hsa-mir-3186, hsa-mir-3196, hsa-mir-32, hsa-mir-320a,
hsa-mir-320e, hsa-mir-323a, hsa-mir-323b, hsa-mir-324, hsa-mir-325, hsa-mir-326, hsa-mir-328, hsa-mir-330, hsa-mir-331, hsa-mir-335, hsa-mir-337, hsa-mir-338, hsa-mir-339, hsa-mir-33a, hsa-mir-33b, hsa-mir-340, hsa-mir-342, hsa-mir-345, hsa-mir-346, hsa-mir-34a, hsa-mir-34b, hsa-mir-34c, hsa-mir-361, hsa-mir-362, hsa-mir-363,
hsa-mir-365a, hsa-mir-365b, hsa-mir-367, hsa-mir-369, hsa-mir-370, hsa-mir-371a, hsa-mir-372, hsa-mir-373, hsa-mir-374a, hsa-mir-374b, hsa-mir-375, hsa-mir-376b, hsa-mir-376c, hsa-mir-377, hsa-mir-378a, hsa-mir-378b, hsa-mir-378c, hsa-mir-378e, hsa-mir-378f, hsa-mir-378g, hsa-mir-378h, hsa-mir-378i, hsa-mir-379, hsa-mir-381, hsa-mir-382,
hsa-mir-383, hsa-mir-384, hsa-mir-3940, hsa-mir-409, hsa-mir-410, hsa-mir-411, hsa-mir-421, hsa-mir-422a, hsa-mir-423, hsa-mir-424, hsa-mir-425, hsa-mir-4257, hsa-mir-429, hsa-mir-4306, hsa-mir-431, hsa-mir-432, hsa-mir-433, hsa-mir-448, hsa-mir-449a, hsa-mir-449b, hsa-mir-449c, hsa-mir-450b, hsa-mir-451a, hsa-mir-451b, hsa-mir-452,
hsa-mir-454, hsa-mir-455, hsa-mir-483, hsa-mir-484, hsa-mir-485, hsa-mir-487a, hsa-mir-487b, hsa-mir-488, hsa-mir-489, hsa-mir-490, hsa-mir-491, hsa-mir-492, hsa-mir-493, hsa-mir-494, hsa-mir-495, hsa-mir-497, hsa-mir-498, hsa-mir-499a, hsa-mir-499b, hsa-mir-500a, hsa-mir-500b, hsa-mir-501, hsa-mir-502, hsa-mir-503, hsa-mir-504,
hsa-mir-505, hsa-mir-506, hsa-mir-507, hsa-mir-508, hsa-mir-510, hsa-mir-511, hsa-mir-513b, hsa-mir-513c, hsa-mir-517a, hsa-mir-517c, hsa-mir-518b, hsa-mir-518c, hsa-mir-518e, hsa-mir-518f, hsa-mir-519b, hsa-mir-519c, hsa-mir-519d, hsa-mir-519e, hsa-mir-520a, hsa-mir-520b, hsa-mir-520c, hsa-mir-520d, hsa-mir-520e, hsa-mir-520f, hsa-mir-520g,
hsa-mir-520h, hsa-mir-522, hsa-mir-523, hsa-mir-524, hsa-mir-525, hsa-mir-526b, hsa-mir-527, hsa-mir-532, hsa-mir-539, hsa-mir-542, hsa-mir-544a, hsa-mir-544b, hsa-mir-545, hsa-mir-548b, hsa-mir-548c, hsa-mir-551a, hsa-mir-552, hsa-mir-557, hsa-mir-561, hsa-mir-564, hsa-mir-567, hsa-mir-569, hsa-mir-570, hsa-mir-571, hsa-mir-572,
hsa-mir-574, hsa-mir-575, hsa-mir-577, hsa-mir-582, hsa-mir-583, hsa-mir-584, hsa-mir-589, hsa-mir-590, hsa-mir-591, hsa-mir-592, hsa-mir-593, hsa-mir-595, hsa-mir-596, hsa-mir-598, hsa-mir-599, hsa-mir-600, hsa-mir-601, hsa-mir-602, hsa-mir-603, hsa-mir-605, hsa-mir-608, hsa-mir-610, hsa-mir-611, hsa-mir-612, hsa-mir-614,
hsa-mir-615, hsa-mir-616, hsa-mir-617, hsa-mir-619, hsa-mir-621, hsa-mir-622, hsa-mir-624, hsa-mir-625, hsa-mir-627, hsa-mir-628, hsa-mir-629, hsa-mir-630, hsa-mir-632, hsa-mir-633, hsa-mir-635, hsa-mir-636, hsa-mir-637, hsa-mir-638, hsa-mir-640, hsa-mir-641, hsa-mir-642a, hsa-mir-642b, hsa-mir-646, hsa-mir-647, hsa-mir-648,
hsa-mir-650, hsa-mir-652, hsa-mir-654, hsa-mir-655, hsa-mir-657, hsa-mir-658, hsa-mir-659, hsa-mir-660, hsa-mir-661, hsa-mir-662, hsa-mir-663a, hsa-mir-663b, hsa-mir-668, hsa-mir-671, hsa-mir-675, hsa-mir-708, hsa-mir-711, hsa-mir-718, hsa-mir-744, hsa-mir-758, hsa-mir-760, hsa-mir-765, hsa-mir-766, hsa-mir-767, hsa-mir-769,
hsa-mir-873, hsa-mir-874, hsa-mir-885, hsa-mir-922, hsa-mir-92b, hsa-mir-93, hsa-mir-933, hsa-mir-935, hsa-mir-938, hsa-mir-942, hsa-mir-944, hsa-mir-95, hsa-mir-96, hsa-mir-98, hsa-mir-99a, hsa-mir-99b
